# peptide metabolic process

Organism: Sus scrofa
Source: Gene Ontology annotations
Aspect: biological process
Evidence codes: IBA biological aspect of ancestor; IEA electronic annotation

The chemical reactions and pathways involving peptides, compounds of two or more amino acids where the alpha carboxyl group of one is bound to the alpha amino group of another.

Genes annotated directly (5):
- ABCB9 (ATP binding cassette subfamily B member 9): involved in, IEA
- CPD (carboxypeptidase D): involved in, IBA
- CPM (carboxypeptidase M): involved in, IBA
- CPN1 (carboxypeptidase N subunit 1): involved in, IBA
- PAM (peptidylglycine alpha-amidating monooxygenase): involved in, IEA

Shown not to apply (1):
- AEBP1 (AE binding protein 1): involved in, IBA

Further genes annotated to more specific terms (34):
- ECE1 (endothelin converting enzyme 1)
- PCSK1 (proprotein convertase subtilisin/kexin type 1)
- TRHDE (thyrotropin releasing hormone degrading enzyme)
- LVRN (laeverin)
- LANCL2 (LanC like glutathione S-transferase 2)
- ENPEP (glutamyl aminopeptidase)
- GSS (glutathione synthetase)
- TPP1 (tripeptidyl peptidase 1)
- BDH2 (3-hydroxybutyrate dehydrogenase 2)
- NAALADL1 (N-acetylated alpha-linked acidic dipeptidase like 1)
- LANCL1 (LanC like glutathione S-transferase 1)
- CNDP2 (carnosine dipeptidase 2)
- KLK5 (kallikrein related peptidase 5)
- AASDH (aminoadipate-semialdehyde dehydrogenase)
- ELANE (elastase, neutrophil expressed)
- ERAP2 (endoplasmic reticulum aminopeptidase 2)
- ERAP1 (endoplasmic reticulum aminopeptidase 1)
- SLC1A1 (solute carrier family 1 member 1)
- LTA4H (leukotriene A4 hydrolase)
- CTSH (cathepsin H)
- CPQ (carboxypeptidase Q)
- GCLM (glutamate-cysteine ligase modifier subunit)
- LNPEP (leucyl and cystinyl aminopeptidase)
- KLK7 (kallikrein related peptidase 7)
- LOC100513961 (carboxypeptidase A5)
- MME (membrane metalloendopeptidase)
- ACE (angiotensin I converting enzyme)
- ADAMTS13 (ADAM metallopeptidase with thrombospondin type 1 motif 13)
- ANPEP (alanyl aminopeptidase, membrane)
- GGT1 (gamma-glutamyltransferase 1)
- LANCL3 (LanC like family member 3)
- FURIN (furin, paired basic amino acid cleaving enzyme)
- IDE (insulin degrading enzyme)
- GCLC (glutamate-cysteine ligase catalytic subunit)

Identifier: GO:0006518
Synonyms: peptide metabolism
Parent terms: is a metabolic process
Child terms with annotated genes: peptide modification (5); peptide biosynthetic process (13); peptide catabolic process (18)
